Organism: Mus musculus
Source: RegNetwork

Targets (1):
Pou6f1

Regulator: Pou6f2 (POU domain, class 6, transcription factor 2)
